Organism: Rattus norvegicus
Source: Alliance of Genome Resources disease annotations
Evidence codes: IEA electronic annotation

Associated genes (1):
- Gjb1 (gap junction protein, beta 1): implicated via orthology, IEA based on GJB1 (Hsa), Gjb1 (Mmu)

Disease: Charcot-Marie-Tooth disease X-linked dominant 1
A Charcot-Marie-Tooth disease X-linked that has material basis in hemizygous or heterozygous mutation in the GJB1 gene on chromosome Xq13.
Identifier: DOID:0110209
Synonyms: Charcot-Marie-Tooth Disease, X-Linked, 1; CHARCOT-MARIE-TOOTH-LIKE DISEASE; Charcot-Marie-Tooth Neuropathy, X-Linked, 1; Charcot-Marie-Tooth neuropathy X-linked dominant 1; Charcot-Marie-Tooth peroneal muscular atrophy, X-linked; CMT1X
Parent terms: is a Charcot-Marie-Tooth disease type X; is a X-linked dominant disease
